Organism: Homo sapiens
Source: Rat Genome Database disease ontology annotations
Evidence codes: IEP expression pattern; ISO sequence orthology

Genes annotated directly (2):
- MIR21 (microRNA 21): IEP PMID:32040481
- NPPB (natriuretic peptide B): ISO PMID:21403100

Disease: hypertensive heart disease
A heart disease that is caused by high blood pressure.
Identifier: DOID:11516
Parent terms: is a heart disease
